MP_DECREASED_HEART_LEFT_VENTRICLE_SIZE
Mus musculus, MSigDB 2026.2.Mm, Mammalian Phenotype Ontology

less than average size of the left ventricle compared to the average for a particular population

Exact source: MP:0010580

Members (31):
- Atcayos (ataxia, cerebellar, Cayman type, opposite strand)
- Nkx2-5 (NK2 homeobox 5)
- 5430431A17Rik (RIKEN cDNA 5430431A17 gene)
- Klk1 (kallikrein 1)
- Agtr2 (angiotensin II receptor, type 2)
- Hilpda (hypoxia inducible lipid droplet associated)
- Lmna (lamin A)
- Ppp1r12b (protein phosphatase 1, regulatory subunit 12B)
- Terc (telomerase RNA component)
- Emc4 (ER membrane protein complex subunit 4)
- Sec13 (SEC13 homolog, nuclear pore and COPII coat complex component)
- Sap130 (Sin3A associated protein 130)
- Foxh1 (forkhead box H1)
- Fitm2 (fat storage-inducing transmembrane protein 2)
- Adgrl2 (adhesion G protein-coupled receptor L2)
- Ascc2 (activating signal cointegrator 1 complex subunit 2)
- Tlr2 (toll-like receptor 2)
- Eftud2 (elongation factor Tu GTP binding domain containing 2)
- Cox14 (cytochrome c oxidase assembly protein 14)
- Gbe1 (1,4-alpha-glucan branching enzyme 1)
- Scube3 (signal peptide, CUB domain, EGF-like 3)
- Foxm1 (forkhead box M1)
- Dusp8 (dual specificity phosphatase 8)
- Cela2a (chymotrypsin-like elastase family, member 2A)
- Hspb7 (heat shock protein family B (small) member 7)
- Wnt5a (WNT family member 5A)
- Stk39 (serine/threonine kinase 39)
- Fbxo22 (F-box protein 22)
- Hdnr (Hand2 downstream lncRNA)
- Ptcd1 (pentatricopeptide repeat domain 1)
- Fam120b (family with sequence similarity 120, member B)
